nephrotic syndrome type 21
Mus musculus, Alliance of Genome Resources disease annotations

A familial nephrotic syndrome characterized by onset of rapidly, progressive kidney dysfunction in the first year of life, proteinuria, and diffuse mesangial sclerosis that has material basis in homozygous or compound heterozygous mutation in the AVIL gene on chromosome 12q14.1.

Identifier: DOID:0112267
Synonyms: AVIL-RELATED CONDITION; NPHS21
Parent terms: is a autosomal recessive disease; is a familial nephrotic syndrome
Evidence codes: IEA electronic annotation

Associated genes (1):
- Avil (advillin): implicated via orthology, IEA based on AVIL (Hsa)
